Organism: Homo sapiens
Source: Gene Ontology annotations
Aspect: biological process
Evidence codes: IDA direct assay; IMP mutant phenotype; ISS sequence or structural similarity

Genes annotated directly (5):
- CADM4 (cell adhesion molecule 4): involved in, IMP (has input AKT1) PMID:23611113
- DMTN (dematin actin binding protein): involved in, ISS
- PARD3 (par-3 family cell polarity regulator): involved in, ISS
- SIRT2 (sirtuin 2): involved in, ISS
- TTC36 (tetratricopeptide repeat domain 36): acts upstream of or within, IDA (occurs in hepatocyte) PMID:31537781; IMP (occurs in hepatocyte) PMID:31537781

GO term: negative regulation of peptidyl-threonine phosphorylation
Any process that decreases the frequency, rate or extent of peptidyl-threonine phosphorylation. Peptidyl-threonine phosphorylation is the phosphorylation of peptidyl-threonine to form peptidyl-O-phospho-L-threonine.
Identifier: GO:0010801
Parent terms: is a negative regulation of protein phosphorylation; is a regulation of peptidyl-threonine phosphorylation
Regulates: negatively regulates peptidyl-threonine phosphorylation
